IFNA5 (Homo sapiens): relations recorded in curated interaction databases

IFNA5 interacts with ADAMTS1 (BioGRID) [PMID 26186194]; APP (BioGRID) [PMID 21832049]; CLU (BioGRID) [PMID 26186194]; ESRRB (IntAct) [PMID 33179750]; ESRRG (IntAct) [PMID 33179750]; GRHL3 (IntAct) [PMID 33179750]; IFI44L (BioGRID) [PMID 26186194]; IFIT1 (IntAct/BioGRID) [PMID 26186194, 28514442, 33961781]; IFIT3 (BioGRID) [PMID 26186194]; IFITM3 (BioGRID) [PMID 33961781]; IFNA1 (IntAct/BioGRID) [PMID 26186194, 28514442, 33961781]; IFNA13 (IntAct/BioGRID) [PMID 26186194, 28514442, 33961781]; IFNA14 (IntAct/BioGRID) [PMID 26186194, 28514442, 33961781]; IFNA16 (BioGRID) [PMID 33961781]; IFNA17 (IntAct/BioGRID) [PMID 26186194, 28514442, 33961781]; IFNA2 (IntAct/BioGRID) [PMID 26186194, 28514442, 33961781]; IFNA4 (IntAct/BioGRID) [PMID 26186194, 28514442, 33961781]; IFNA6 (IntAct/BioGRID) [PMID 26186194, 28514442, 33961781]; IFNAR2 (DIP/HPRD) [PMID 10395669]; ISG15 (IntAct/BioGRID) [PMID 26186194, 28514442, 33961781]; LGALS9 (BioGRID) [PMID 33961781]; NMU (BioGRID) [PMID 33961781]; NR1I2 (IntAct) [PMID 33179750]; NR2F2 (IntAct) [PMID 33179750]; NR2F6 (IntAct) [PMID 33179750].
IFNA5 interacts with NR4A1 (IntAct) [PMID 33179750]; NR4A2 (IntAct) [PMID 33179750]; RXRG (IntAct) [PMID 33179750]; STAT1 (BioGRID) [PMID 33961781]; SURF1 (IntAct/BioGRID) [PMID 26186194, 28514442, 33961781]; UBR3 (IntAct/BioGRID) [PMID 26186194, 28514442, 33961781].
IFNA5 is in a complex with IFNAR1 (IntAct) [PMID 12040185, 14681455, 15561601, 23046138, 30936491]; IFNAR2 (IntAct) [PMID 12040185, 14681455, 15561601, 23046138, 30936491]; JAK1 (IntAct) [PMID 12040185, 14681455, 15561601, 23046138, 30936491]; TYK2 (IntAct) [PMID 12040185, 14681455, 15561601, 23046138, 30936491].